Accidental Falls
Homo sapiens, DisGeNET, all sources

UMLS: C0000921
Class: Injury or Poisoning

Score 0.1 to 0.3 (22):
CHD2, DAB1, DMD, DNM1, DYNC1H1, FXN, GABRB3, MAPT, PRKAR1B, MAPK10, PTS, ALDH18A1, SCN1A, NKX2-1, TTN, GAN, NOL3, LRAT, CUX2, SACS, FA2H, ORAI1
